# peroxisome biogenesis disorder 4A

Organism: Drosophila melanogaster
Source: Alliance of Genome Resources disease annotations
Evidence codes: IEA electronic annotation

A Zellweger syndrome that has material basis in homozygous or compound heterozygous mutation in the PEX6 gene on chromosome 6p21.1.

Associated genes (1):
- Pex6 (Peroxin 6): implicated via orthology, IEA based on PEX6 (Hsa)

Identifier: DOID:0080479
Synonyms: PBD4A; PEROXISOME BIOGENESIS DISORDER 4A (ZELLWEGER); peroxisome biogenesis disorder, complementation group 4
Parent terms: is a peroxisomal biogenesis disorder; is a Zellweger syndrome
